Organism: Macaca mulatta
Source: Gene Ontology annotations
Aspect: molecular function
Evidence codes: IBA biological aspect of ancestor; IEA electronic annotation

Genes annotated directly (3):
- PLOD1: enables, IEA; IBA
- PLOD3: enables, IEA; IBA
- PLOD2: enables, IBA; IEA

GO term: procollagen-lysine 5-dioxygenase activity
Catalysis of the reaction: L-lysyl-[collagen] + 2-oxoglutarate + O2 = (5R)-5-hydroxy-L-lysyl-[collagen] + succinate + CO2.
Identifier: GO:0008475
Parent terms: is a 2-oxoglutarate-dependent dioxygenase activity; is a catalytic activity, acting on a protein
